GO term: chlordecone reductase activity
Species: Mus musculus
Database: Gene Ontology annotations
Description: Catalysis of the reaction: chlordecone alcohol + NADP+ = chlordecone + H+ + NADPH.
Identifier: GO:0047743
Parent terms: is a oxidoreductase activity, acting on the CH-OH group of donors, NAD or NADP as acceptor
Aspect: molecular function
Evidence codes: ISO sequence orthology

Genes annotated directly: enables, ISO (9):
- Akr1c12 (aldo-keto reductase family 1, member C12)
- Akr1c13 (aldo-keto reductase family 1, member C13)
- Akr1c14 (aldo-keto reductase family 1, member C14)
- Akr1c18 (aldo-keto reductase family 1, member C18)
- Akr1c19 (aldo-keto reductase family 1, member C19)
- Akr1c20 (aldo-keto reductase family 1, member C20)
- Akr1c21 (aldo-keto reductase family 1, member C21)
- Akr1c6 (aldo-keto reductase family 1, member C6)
- Akr1cl (aldo-keto reductase family 1, member C-like)
